Organism: Homo sapiens
Source: MSigDB 2026.2.Hs, Human Phenotype Ontology

Members (86):
PRRT2, CACNB4, YWHAG, SCN1A, KCNA1, PSAT1, PRICKLE1, SCN2A, GNAO1, ADGRG1, ADGRV1, GABRB3, PIK3CA, PGAP2, AKT3, PGAP3, LGI1, CILK1, PAFAH1B1, PNKP, GRM7, SLC32A1, TBC1D24, CSTB, SYT1,
SLC2A1, SIK1, PIGO, NEXMIF, GRIN1, MTOR, CLCN2, PIGV, NEUROD2, SLC6A1, ARX, HCN1, TRIM8, KCNC2, KCNMA1, PIGT, AP2M1, PIGL, YEATS2, PRNP, SCN1B, RHOBTB2, KCNA2, GABRG2, SETD1B,
APC2, DMXL2, GABRA1, COL4A2, SAMD12, SCN9A, SPTAN1, GRIN2A, SLC25A22, SCN8A, CACNA1H, EFHC1, SRPX2, CDKL5, SYNGAP1, INPP4A, GABRD, JKAMP, PIGW, SCARB2, PIGP, CPA6, PIGQ, CACNA1E, CASK,
CPLX1, JRK, PIGY, GOSR2, AASS, FGF13, KCNQ3, PI4KA, STX1B, CHD2, STARD7

Set: HP_EEG_WITH_SPIKE_WAVE_COMPLEXES
EEG with spike-wave complexes. Complexes of spikes (<70 ms) and sharp waves (70-200 ms), which are sharp transient waves that have a strong association with epilepsy, in cerebral electrical activity recorded along the scalp by electroencephalography (EEG). [https://orcid.org/0000-0002-0736-9199]
Exact source: HP:0010850
